Gene set: anthropometric
Species: Homo sapiens
Database: Harmonizome dataset GeneRIF Biological Term Annotations
Set type: biological term
Association: gene-biological term associations from literature-supported statements describing functions of genes
Measurement: association by literature curation

Genes (42):
SHOX, PYY, ABCC8, MUC16, BCHE, MC4R, PPARG, UCP3, LEP, LMNA, LRP1, APOE, CNR1, HTR2A, IGFBP1, CXCL8, PHEX, ADIPOQ, KL, CCR2, BDNF, POMC, AFP, IGF1, CRP,
FTO, IL6, PPARA, FAAH, CETP, NMB, PAX6, HP, TNF, RETN, MUC1, ADRA2B, LAMA5, NAMPT, TNFRSF1B, PLAGL1, NR3C1
